GO term: DSIF complex
Species: Bos taurus
Database: Gene Ontology annotations
Description: A heterodimeric protein complex formed of Spt4 and Spt5 proteins which is expressed in eukaryotes from yeast to man. DSIF is an inhibitory elongation factor that promotes RNA polymerase II transcriptional pausing, but can also stimulate transcriptional elongation under certain conditions, and may play a role in RNA processing via its physical association with mRNA capping enzymes.
Identifier: GO:0032044
Synonyms: 5,6-Dichloro-1-beta-D-ribofuranosylbenzimidazole sensitivity inducing factor complex; DRB sensitivity inducing factor complex; Spt4-Spt5 complex; Spt5-Spt4 complex
Parent terms: is a transcription elongation factor complex
Aspect: cellular component
Evidence codes: IBA biological aspect of ancestor; IEA electronic annotation; ISS sequence or structural similarity

Genes annotated directly (2):
- SUPT4H1 (SPT4 homolog, DSIF elongation factor subunit): part of, ISS; IBA; IEA
- SUPT5H (SPT5 homolog, DSIF elongation factor subunit): part of, IBA
